GO term: UDP-glucose 4,6-dehydratase activity
Species: Homo sapiens
Database: Gene Ontology annotations
Description: Catalysis of the reaction: UDP-D-glucose = H2O + UDP-4-dehydro-6-deoxy-D-glucose.
Identifier: GO:0050377
Parent terms: is a hydro-lyase activity
Aspect: molecular function
Evidence codes: IDA direct assay; IEA electronic annotation

Genes annotated directly (1):
- TGDS (TDP-glucose 4,6-dehydratase): enables, IDA PMID:40836090; IEA
